Organism: Rattus norvegicus
Source: miEAA, GO Annotations indirect mature

microRNAs (1):
rno-miR-9a-5p

microRNA set: P-TEFb complex binding (GO:0106140)
